Pathway: Parkinson disease
Species: Mus musculus
Database: PANTHER Pathway, Enrichment Map gene sets
Identifier: P00049
Note: members projected from human orthologs

Genes (45):
Cask Ccne1 Ccne2 Elk1 Gpr37 Gpr37l1 Mapk1 Mapk10 Mapk12 Mapk14 Mapk15 Mapk3 Mapk7 Mapk8 Mapk9 Ndufv2 Pld2 Prkn Psma1 Psma2 Psma3 Psma4 Psma5 Psma6 Psma7
Psmb1 Psmb10 Psmb3 Psmb7 Septin1 Septin2 Septin4 Septin5 Sfn Slc6a3 Snca Sncaip Stx12 Stx7 Th Ywhab Ywhae Ywhag Ywhah Ywhaz
